Organism: Sus scrofa
Source: Gene Ontology annotations
Aspect: biological process
Evidence codes: IEA electronic annotation

Genes annotated directly (3):
- SETX (senataxin): involved in, IEA
- MTERF1: involved in, IEA
- TTF2: involved in, IEA

Further genes annotated to more specific terms (26):
POLR2A, SSU72, A0A4X1STL2, CAVIN1, MAZ, POLR2F, POLR3D, PCF11, A0A8W4FAN2, POLR1D, F1RF63, POLR1C, POLR3K, XRN2, POLR3E, POLR3B, TTF1, POLR3A, POLR3C, LIPE, A0A287BNZ4, SCAF8, POLR2K, MTERF2, POLR3F,
F1RF65

GO term: DNA-templated transcription termination
The completion of transcription: the RNA polymerase pauses, the RNA-DNA hybrid dissociates, followed by the release of the RNA polymerase from its DNA template.
Identifier: GO:0006353
Synonyms: DNA-dependent transcription, termination; DNA-templated transcription, termination; termination of DNA-dependent transcription; termination of transcription, DNA-dependent
Parent terms: is a RNA biosynthetic process; part of DNA-templated transcription
Child terms with annotated genes: termination of RNA polymerase I transcription (3); termination of RNA polymerase II transcription (11); termination of RNA polymerase III transcription (12); termination of mitochondrial transcription (2)
